# DNA N-glycosylase activity

Organism: Xenopus laevis
Source: Gene Ontology annotations
Aspect: molecular function
Evidence codes: IEA electronic annotation; TAS traceable author statement

Catalysis of the removal of damaged bases by cleaving the N-C1' glycosidic bond between the target damaged DNA base and the deoxyribose sugar. The reaction releases a free base and leaves an apurinic/apyrimidinic (AP) site.

Genes annotated directly (1):
- neil3.L (nei-like DNA glycosylase 3 L homeolog): enables, TAS; IEA

Genes annotated directly: enables, IEA (4):
- mpg.L (N-methylpurine DNA glycosylase L homeolog)
- neil2.L (nei-like DNA glycosylase 2 L homeolog)
- smug1.L (single-strand-selective monofunctional uracil-DNA glycosylase 1 L homeolog)
- tdg.S (thymine DNA glycosylase S homeolog)

Further genes annotated to more specific terms (4):
ung.L mbd4.L ogg1.L mutyh.L

Identifier: GO:0019104
Synonyms: DNA glycosylase activity
Parent terms: is a hydrolase activity, hydrolyzing N-glycosyl compounds; is a catalytic activity, acting on DNA
Child terms with annotated genes: mismatch base pair DNA N-glycosylase activity (3); oxidized base lesion DNA N-glycosylase activity (1); alkylbase DNA N-glycosylase activity (1); deaminated base DNA N-glycosylase activity (2)
